Disease: primary localized cutaneous amyloidosis 1
Species: Rattus norvegicus
Database: Rat Genome Database disease ontology annotations
Description: A primary cutaneous amyloidosis that has material basis in heterozygous mutation in the gene encoding oncostatin M receptor-beta (OSMR) on chromosome 5p13.
Identifier: DOID:0080930
Synonyms: familial primary localized cutaneous amyloidosis-1; OSMR-RELATED CONDITION; PCA1; PLCA1; primary cutaneous amyloidosis 1
Parent terms: is a primary cutaneous amyloidosis
Evidence codes: ISO sequence orthology

Genes annotated directly (1):
- Osmr (oncostatin M receptor): ISO from OMIM; ISO from ClinVar PMID:19690585
